Severe acute respiratory syndrome
Homo sapiens, Enrichr library Jensen DISEASES

Set type: genes associated with a disease
Resource: http://diseases.jensenlab.org/

Genes (24):
PPP1CA, CTRL, CXCL8, CD40LG, CD8A, PI4KB, ACE2, CXCL10, SARS2, TRIM55, SENP6, SNORD51, ISG15, CD4, CLEC4M, STAT1, PLP2, IFNB1, RPS19BP1, ASZ1, CD209, MYOM2, IRF3, CDK2AP1
